# GO0006622 protein targeting to lysosome

Organism: Mus musculus
Source: miEAA, miRWalk GO mature

microRNAs (10):
mmu-miR-149-5p, mmu-miR-190a-5p, mmu-miR-223-3p, mmu-miR-24-3p, mmu-miR-324-3p, mmu-miR-34b-5p, mmu-miR-503-5p, mmu-miR-541-5p, mmu-miR-7b-5p, mmu-miR-9-5p
